# L-type sensillum L6

Organism: Drosophila melanogaster
Source: FlyBase phenotype annotations (phenotypic class, or the anatomical structure affected)

Fourth most anterior of the medially-located L-type sensilla of the labellum (Hiroi et al., 2002).

Genes whose perturbation gives this phenotype (2):
- Ir76b (Ionotropic receptor 76b): Ir76b<1>
- OtopLa (Otopetrin-like a): OtopLa<1> PMID:34140480

Identifier: FBbt:00100074
Parent terms: is a large labellar taste bristle
